Gene list: PMC7456554 F3
Species: Homo sapiens
Database: Enrichr library PFOCR Pathways 2023
Study: PMC7456554
Set type: genes read from a pathway figure of a published paper
Resource: https://pfocr.wikipathways.org/

Genes (12):
TLR4, CD14, IRF3, SRC, IRAK1, TIRAP, MYD88, IRAK4, TRAF3, TRAF6, TBK1, TLR3
